Organism: Homo sapiens
Source: miEAA, GO Annotations mature

microRNAs (2):
hsa-miR-96-5p, hsa-miR-182-5p

microRNA set: positive regulation of cholesterol biosynthetic process (GO:0045542)
